Gene set: CEP44
Species: Homo sapiens
Database: Harmonizome dataset Pathway Commons Protein-Protein Interactions
Description: centrosomal protein 44kDa.  (NCBI Entrez Gene Database, 80817)
Link: http://www.ncbi.nlm.nih.gov/gene/80817
Set type: interacting protein
Association: protein-protein associations from low-throughput or high-throughput protein-protein interaction data
Measurement: association by data aggregation

Genes (137):
- OR3A2 (olfactory receptor family 3 subfamily A member 2)
- TTN (titin)
- SCN5A (sodium voltage-gated channel alpha subunit 5)
- ITGA2 (integrin subunit alpha 2)
- CHKB (choline kinase beta)
- ZNF292 (zinc finger protein 292)
- PDZRN4 (PDZ domain containing ring finger 4)
- CFH (complement factor H)
- JARID2 (jumonji and AT-rich interaction domain containing 2)
- KRT1 (keratin 1)
- APOA2 (apolipoprotein A2)
- PEG3 (paternally expressed 3)
- SLC1A5 (solute carrier family 1 member 5)
- SERPING1 (serpin family G member 1)
- PRSS1 (serine protease 1)
- ALB (albumin)
- TRAPPC11 (trafficking protein particle complex subunit 11)
- DCC (DCC netrin 1 receptor)
- SACS (sacsin molecular chaperone)
- PALB2 (partner and localizer of BRCA2)
- RANBP2 (RAN binding protein 2)
- PHC3 (polyhomeotic homolog 3)
- OR2T6 (olfactory receptor family 2 subfamily T member 6)
- MAPK9 (mitogen-activated protein kinase 9)
- KRT16 (keratin 16)
- CDC45 (cell division cycle 45)
- NCOA3 (nuclear receptor coactivator 3)
- IGDCC4 (immunoglobulin superfamily DCC subclass member 4)
- LAT (linker for activation of T cells)
- ST13 (ST13 Hsp70 interacting protein)
- LDB3 (LIM domain binding 3)
- CBY2 (chibby family member 2)
- QTRT2 (queuine tRNA-ribosyltransferase accessory subunit 2)
- DICER1 (dicer 1, ribonuclease III)
- DDB1 (damage specific DNA binding protein 1)
- CDCP1 (CUB domain containing protein 1)
- KIAA0232 (KIAA0232)
- AMPD3 (adenosine monophosphate deaminase 3)
- APOE (apolipoprotein E)
- PRSS3 (serine protease 3)
- ZNF250 (zinc finger protein 250)
- PDE4B (phosphodiesterase 4B)
- SLC25A13 (solute carrier family 25 member 13)
- CFD (complement factor D)
- GABBR1 (gamma-aminobutyric acid type B receptor subunit 1)
- TTPAL (alpha tocopherol transfer protein like)
- CFB (complement factor B)
- AP4E1 (adaptor related protein complex 4 subunit epsilon 1)
- TTR (transthyretin)
- FN1 (fibronectin 1)
- APOC3 (apolipoprotein C3)
- GFAP (glial fibrillary acidic protein)
- TSC22D1 (TSC22 domain family member 1)
- ABI3 (ABI family member 3)
- PCED1B (PC-esterase domain containing 1B)
- PF4V1 (platelet factor 4 variant 1)
- IGHG1 (immunoglobulin heavy constant gamma 1 (G1m marker))
- APOA1 (apolipoprotein A1)
- KRT9 (keratin 9)
- SLC9A8 (solute carrier family 9 member A8)
- MYL4 (myosin light chain 4)
- PLA2G4F (phospholipase A2 group IVF)
- PLAG1 (PLAG1 zinc finger)
- KLK3 (kallikrein related peptidase 3)
- AHSG (alpha 2-HS glycoprotein)
- GARIN5B (golgi associated RAB2 interactor family member 5B)
- NLRC4 (NLR family CARD domain containing 4)
- MCRS1 (microspherule protein 1)
- AP1M1 (adaptor related protein complex 1 subunit mu 1)
- CLCA2 (chloride channel accessory 2)
- PPBP (pro-platelet basic protein)
- SH3BP5 (SH3 domain binding protein 5)
- SPATA31A7 (SPATA31 subfamily A member 7)
- DMD (dystrophin)
- ZNF417 (zinc finger protein 417)
- OR8D2 (olfactory receptor family 8 subfamily D member 2)
- SCAF1 (SR-related CTD associated factor 1)
- KRT10 (keratin 10)
- ATM (ATM serine/threonine kinase)
- AGA (aspartylglucosaminidase)
- ANKRD11 (ankyrin repeat domain 11)
- F2 (coagulation factor II, thrombin)
- F7 (coagulation factor VII)
- DCD (dermcidin)
- HP (haptoglobin)
- KRT13 (keratin 13)
- ITIH1 (inter-alpha-trypsin inhibitor heavy chain 1)
- RNF8 (ring finger protein 8)
- APOC1 (apolipoprotein C1)
- BBC3 (BCL2 binding component 3)
- ADRA1B (adrenoceptor alpha 1B)
- EXOC6 (exocyst complex component 6)
- HBA2 (hemoglobin subunit alpha 2)
- KRT5 (keratin 5)
- HPX (hemopexin)
- KCNMA1 (potassium calcium-activated channel subfamily M alpha 1)
- CABLES1 (Cdk5 and Abl enzyme substrate 1)
- MYLK3 (myosin light chain kinase 3)
- GRAP2 (GRB2 related adaptor protein 2)
- KRT6A (keratin 6A)
- DGKG (diacylglycerol kinase gamma)
- CCDC116 (coiled-coil domain containing 116)
- ZNF232 (zinc finger protein 232)
- SORBS3 (sorbin and SH3 domain containing 3)
- KRT14 (keratin 14)
- OBSL1 (obscurin like cytoskeletal adaptor 1)
- CRB1 (crumbs cell polarity complex component 1)
- CNOT1 (CCR4-NOT transcription complex subunit 1)
- TLN2 (talin 2)
- TIAM1 (TIAM Rac1 associated GEF 1)
- FGA (fibrinogen alpha chain)
- SGO2 (shugoshin 2)
- DERL1 (derlin 1)
- SPAST (spastin)
- SLA2 (Src like adaptor 2)
- IGKC (immunoglobulin kappa constant)
- APOC2 (apolipoprotein C2)
- NPHS1 (NPHS1 adhesion molecule, nephrin)
- APOA4 (apolipoprotein A4)
- CST3 (cystatin C)
- PCDH1 (protocadherin 1)
- THRAP3 (thyroid hormone receptor associated protein 3)
- SETX (senataxin)
- GSN (gelsolin)
- RYR2 (ryanodine receptor 2)
- CACNA1I (calcium voltage-gated channel subunit alpha1 I)
- RANBP3 (RAN binding protein 3)
- ITGB5 (integrin subunit beta 5)
- CROT (carnitine O-octanoyltransferase)
- GCN1 (GCN1 activator of EIF2AK4)
- CAMTA1 (calmodulin binding transcription activator 1)
- GJC2 (gap junction protein gamma 2)
- KRT6B (keratin 6B)
- MIA2 (MIA SH3 domain ER export factor 2)
- RESF1 (retroelement silencing factor 1)
- RLF (RLF zinc finger)
- UBC (ubiquitin C)
